fatty acid binding
Macaca mulatta, Gene Ontology annotations

Binding to a fatty acid, an aliphatic monocarboxylic acids liberated from naturally occurring fats and oils by hydrolysis.

Identifier: GO:0005504
Parent terms: is a lipid binding; is a monocarboxylic acid binding
Child terms with annotated genes: long-chain fatty acid binding (12); leptomycin B binding (1)
Aspect: molecular function
Evidence codes: IBA biological aspect of ancestor; IEA electronic annotation; ISS sequence or structural similarity

Genes annotated directly (2):
- ACOX1 (acyl-CoA oxidase 1): enables, IEA; IBA
- ALB (albumin): enables, IEA; ISS

Genes annotated directly: enables, IEA (9):
- ADH5 (alcohol dehydrogenase 5 (class III), chi polypeptide)
- FABP1 (fatty acid binding protein 1)
- FABP2 (fatty acid binding protein 2)
- GSTM4 (glutathione S-transferase mu 4)
- GSTP1 (glutathione S-transferase pi 1)
- HNF4A (hepatocyte nuclear factor 4 alpha)
- PTGDS (prostaglandin D2 synthase)
- SCP2 (sterol carrier protein 2)
- SH3GLB1 (SH3 domain containing GRB2 like, endophilin B1)

Genes annotated directly: enables, IBA; IEA (5):
- ACOX3 (acyl-CoA oxidase 3, pristanoyl)
- APOC1 (apolipoprotein C1)
- FABP5 (fatty acid binding protein 5)
- FFAR4 (free fatty acid receptor 4)
- PMP2 (peripheral myelin protein 2)

Genes annotated directly: enables, IBA (10):
ACOX2, APOC1A, CRABP1, CRABP2, F6W7U4, FABP12, FABP4, FABP6, FABP7, RBP2

Further genes annotated to more specific terms (10):
OXER1 TMEM175 PPARD PRR7 GPR31 FABP9 ID3 ALOX5AP FABP3 UCP1
